Organism: Mus musculus
Source: Enrichr library MGI Mammalian Phenotype 2017
Set type: genes associated with a phenotype

Genes (33):
- Adh5 (alcohol dehydrogenase 5 (class III), chi polypeptide)
- Adipoq (adiponectin, C1Q and collagen domain containing)
- Adora3 (adenosine A3 receptor)
- Adra1b (adrenergic receptor, alpha 1b)
- Adra1d (adrenergic receptor, alpha 1d)
- Agt (angiotensinogen)
- Agtr1a (angiotensin II receptor, type 1a)
- Arhgef12 (Rho guanine nucleotide exchange factor 12)
- Arsb (arylsulfatase B)
- Atp2a2 (ATPase, Ca++ transporting, cardiac muscle, slow twitch 2)
- Bsnd (barttin CLCNK type accessory beta subunit)
- Ckm (creatine kinase, muscle)
- Clec1b (C-type lectin domain family 1, member b)
- Cybb (cytochrome b-245, beta polypeptide)
- Cyp4a14 (cytochrome P450, family 4, subfamily a, polypeptide 14)
- Egln3 (egl-9 family hypoxia-inducible factor 3)
- Fbxw7as1 (F-box and WD-40 domain protein 7 antisense transcript 1)
- Irag1 (inositol 1,4,5-triphosphate receptor associated 1)
- Kcnj1 (potassium inwardly-rectifying channel, subfamily J, member 1)
- Klf3 (Kruppel-like transcription factor 3 (basic))
- Lepr (leptin receptor)
- Nox1 (NADPH oxidase 1)
- Npr1 (natriuretic peptide receptor 1)
- Pparg (peroxisome proliferator activated receptor gamma)
- Ptger1 (prostaglandin E receptor 1 (subtype EP1))
- Ptpn11 (protein tyrosine phosphatase, non-receptor type 11)
- REN
- Zfp36 (zinc finger protein 36)
- Spp1 (secreted phosphoprotein 1)
- Slc12a3 (solute carrier family 12, member 3)
- Timp3 (tissue inhibitor of metalloproteinase 3)
- Tnfrsf1b (tumor necrosis factor receptor superfamily, member 1b)
- Wnk1 (WNK lysine deficient protein kinase 1)

Gene list: MP:0002843 decreased systemic arterial blood pressure
